# regulation of protein tyrosine kinase activity (GO:0061097)

Organism: Danio rerio
Source: FishEnrichr library GO Biological Process GeneRIF Predicted zscore
Set type: genes predicted for the term from their co-expression with genes already linked to it

Genes (52):
- ybx1 (Y box binding protein 1)
- igf2b (insulin like growth factor 2b)
- rock2a (rho-associated, coiled-coil containing protein kinase 2a)
- rarab (retinoic acid receptor, alpha b)
- ephb4b (eph receptor B4b)
- ackr3b (atypical chemokine receptor 3b)
- rac1a (Rac family small GTPase 1a)
- kdrl (kinase insert domain receptor like)
- lamb1a (laminin subunit beta 1a)
- vangl2 (VANGL planar cell polarity protein 2)
- itga5 (integrin subunit alpha 5)
- smo (smoothened, frizzled class receptor)
- ehd1b (EH domain containing 1b)
- il4r.1 (interleukin 4 receptor, tandem duplicate 1)
- fzd2 (frizzled class receptor 2)
- spry4 (sprouty homolog 4 (Drosophila))
- krt8 (keratin 8)
- plod1a (procollagen-lysine, 2-oxoglutarate 5-dioxygenase 1a)
- gpc4 (glypican 4)
- cdh5 (cadherin 5)
- net1 (neuroepithelial cell transforming 1)
- pard6gb (par-6 family cell polarity regulator gamma b)
- arf1 (ARF GTPase 1)
- flt1 (fms related receptor tyrosine kinase 1)
- ncaph (non-SMC condensin I complex, subunit H)
- id1 (inhibitor of DNA binding 1, HLH protein)
- cemip2 (cell migration inducing hyaluronidase 2)
- notch1b (notch receptor 1b)
- frem1b (Fras1 related extracellular matrix 1b)
- yap1 (Yes1 associated transcriptional regulator)
- ror2 (receptor tyrosine kinase-like orphan receptor 2)
- ctnna1 (catenin alpha 1)
- fermt2 (FERM domain containing kindlin 2)
- dusp6 (dual specificity phosphatase 6)
- wls (Wnt ligand secretion mediator)
- eng (endoglin)
- fgfr1a (fibroblast growth factor receptor 1a)
- heg1 (heart development protein with EGF like domains 1)
- hspg2 (heparan sulfate proteoglycan 2)
- amotl2a (angiomotin like 2a)
- acvrl1 (activin A receptor like type 1)
- pcna (proliferating cell nuclear antigen)
- plxnb2a.1 (plexin b2a, tandem duplicate 1)
- ryk (receptor like tyrosine kinase)
- meis1b (Meis homeobox 1 b)
- msna (moesin a)
- trpv4 (transient receptor potential cation channel, subfamily V, member 4)
- ccdc80 (coiled-coil domain containing 80)
- creb3l2 (cAMP responsive element binding protein 3 like 2)
- rhoua (ras homolog family member Ua)
- ajuba (ajuba LIM protein)
- gspt1l (G1 to S phase transition 1, like)
